# RGS12

Organism: Homo sapiens
Source: miEAA, miRTarBase mature

microRNAs (8):
hsa-miR-138-5p hsa-miR-149-5p hsa-miR-1915-3p hsa-miR-4726-3p hsa-miR-665 hsa-miR-6764-5p hsa-miR-6840-3p hsa-miR-7704
